R2BR
Caenorhabditis elegans, Alliance of Genome Resources curated wild-type expression

Post-embryonic cell of pedigree V6R.papapapa, male sensory rays, neuron, darkly staining tip, open to outside.

Identifier: WBbt:0004039
Synonyms: V6R.papapapa
Parent terms: is a post-embryonic cell; is a R2B; part of ray 2 right

Genes expressed here (31):
- pkd-2 (Polycystin-2): (Nematoda Life Stage, immunohistochemistry) PMID:11553327; (Nematoda Life Stage, in situ reporter) PMID:10517638; 5 more
- ldb-1 (LIM domain-binding protein 1;LIM interaction domain-containing protein): (Nematoda Life Stage, in situ reporter) PMID:10993673
- bbs-8 (Tetratricopeptide repeat protein 8): (Nematoda Life Stage, in situ reporter) PMID:14520415
- klp-6 (Kinesin-like protein): (Nematoda Life Stage, in situ reporter) PMID:15753033
- nphp-1 (Nephrocystin-1-like protein): (Nematoda Life Stage, in situ reporter) PMID:15817158
- osm-12 (BBSome complex member bbs-7): (Nematoda Life Stage, in situ reporter) PMID:14520415
- bbs-5 (BBSome complex member bbs-5): (Nematoda Life Stage, in situ reporter) PMID:15137946
- arl-6 (ADP-ribosylation factor-like protein 6): (Nematoda Life Stage, in situ reporter) PMID:15314642
- che-13 (Intraflagellar transport protein che-13): (Nematoda Life Stage, in situ reporter) PMID:12651157
- arl-13 (ADP-ribosylation factor-like protein 13B): (Nematoda Life Stage, in situ reporter) PMID:15314642
- lov-1 (Location of vulva defective 1): (Nematoda Life Stage, in situ reporter) PMID:15563610; (Nematoda Life Stage, in situ reporter) PMID:10517638
- cwp-5 (Coexpressed With Polycystins): (Nematoda Life Stage, in situ reporter) PMID:20223935
- osm-9 (Ion transport domain-containing protein): (Nematoda Life Stage, in situ reporter) PMID:18037411
- atp-2 (ATP synthase subunit beta, mitochondrial): (Nematoda Life Stage, in situ reporter) PMID:15563610
- eat-4 (Major facilitator superfamily (MFS) profile domain-containing protein;putative vesicular glutamate transporter eat-4): (Nematoda Life Stage, in situ reporter) PMID:33378642
- bbs-2 (BBSome complex member bbs-2): (Nematoda Life Stage, in situ reporter) PMID:14520415
- mec-6 (Mechanosensory abnormality protein 6): (Nematoda Life Stage, in situ reporter) PMID:12478294
- osm-5 (Intraflagellar transport protein 88 homolog): (Nematoda Life Stage, in situ reporter) PMID:11290289; (Nematoda Life Stage, immunohistochemistry) PMID:11290289
- che-2 (WD_REPEATS_REGION domain-containing protein): (Nematoda Life Stage, in situ reporter) PMID:10518500
- bbs-1 (BBSome complex member BBS1): (Nematoda Life Stage, in situ reporter) PMID:14520415
- mab-3 (Protein male abnormal 3): (Nematoda Life Stage, in situ reporter) PMID:11003845
- eat-20 (Abnormal pharyngeal pumping eat-20): (Nematoda Life Stage, immunohistochemistry) PMID:10655217
- mab-20 (Semaphorin-2A): (Nematoda Life Stage, in situ reporter) PMID:10648234
- sop-3 (Mediator complex subunit 1;Mediator of RNA polymerase II transcription subunit 1.1): (Nematoda Life Stage, in situ reporter) PMID:11171401
- gly-2 (Alpha-1,6-mannosylglycoprotein 6-beta-N-acetylglucosaminyltransferase): (Nematoda Life Stage, in situ reporter) PMID:11937505
- unc-130 (Forkhead box protein unc-130): (Nematoda Life Stage, in situ reporter) PMID:11018016
- flp-6 (QQDSEVEREMM): (Nematoda Life Stage, in situ reporter) PMID:15081363
- nphp-4 (uncharacterized protein): (Nematoda Life Stage, in situ reporter) PMID:15817158
- ida-1 (Receptor-type tyrosine-protein phosphatase-like ida-1): (Nematoda Life Stage, in situ reporter) PMID:11086294
- ins-2 (putative insulin-like peptide beta-type 2): (Nematoda Life Stage, in situ reporter) PMID:11274053
- stam-1 (Signal transducing adapter molecule 1): (Nematoda Life Stage, in situ reporter) PMID:17581863
